# perinuclear endoplasmic reticulum

Organism: Candida albicans SC5314
Source: Gene Ontology annotations
Aspect: cellular component
Evidence codes: IBA biological aspect of ancestor; IEA electronic annotation

The portion of endoplasmic reticulum, the intracellular network of tubules and cisternae, that occurs near the nucleus. The lumen of the perinuclear endoplasmic reticulum is contiguous with the nuclear envelope lumen (also called perinuclear space), the region between the inner and outer nuclear membranes.

Genes annotated directly: located in, IEA (5):
OLE1 ARE2 CHO2 ERG11 CAALFM_C200790CA

Genes annotated directly: is active in, IBA (4):
ICE2, LRO1, OSH2, OSH3

Further genes annotated to more specific terms (3):
- CWH43 (Cwh43p)
- KAR2 (Hsp70 family ATPase)
- CAALFM_C600890WA (uncharacterized protein)

Identifier: GO:0097038
Synonyms: perinuclear ER
Parent terms: is a cellular anatomical structure; part of endoplasmic reticulum; part of perinuclear region of cytoplasm
Child terms with annotated genes: perinuclear endoplasmic reticulum lumen (1); perinuclear endoplasmic reticulum membrane (2)
